# histone H4R3 methyltransferase activity

Organism: Danio rerio
Source: Gene Ontology annotations
Aspect: molecular function
Evidence codes: IMP mutant phenotype; ISS sequence or structural similarity

Catalysis of the reaction: S-adenosyl-L-methionine + (histone H4)-arginine (position 3) = S-adenosyl-L-homocysteine + (histone H4)-N-methyl-arginine (position 3). This reaction is the addition of a methyl group to the arginine residue at position 3 of histone H4, producing histone H4R3me.

Genes annotated directly (3):
- prmt1 (protein arginine methyltransferase 1): enables, IMP PMID:21214862
- prmt6 (protein arginine methyltransferase 6): enables, ISS
- prmt7 (protein arginine methyltransferase 7): enables, ISS

Identifier: GO:0044020
Synonyms: histone H4KR3 methylation; histone H4R3 arginine methylase activity; histone methylase activity (H4-R3 specific); histone methyltransferase activity (H4-R3 specific); histone-arginine N-methyltransferase activity (H4-R3 specific)
Parent terms: is a protein-arginine N-methyltransferase activity; is a histone H4 methyltransferase activity
